Organism: Schizosaccharomyces pombe
Source: Gene Ontology annotations
Aspect: molecular function
Evidence codes: IBA biological aspect of ancestor; IDA direct assay; IEA electronic annotation; ISS sequence or structural similarity; NAS non-traceable author statement

Genes annotated directly (7):
- rqh1: enables, IDA PMID:12478586; IDA (part of DNA damage tolerance) PMID:12724426; IEA; IBA
- mcm5: contributes to, IBA
- mcm2: contributes to, IBA
- hrq1: enables, IDA PMID:22064477; IEA; IBA
- pku80 (Ku domain protein Pku80): enables, ISS
- pku70 (Ku domain protein Pku70): enables, ISS
- fml2: enables, IEA; ISS; IBA

Genes annotated directly: enables, IEA; IBA (6):
- fbh1
- ptr8 (transcription factor TFIIH complex ERCC-3 subunit Ptr8)
- fml1
- tlh1
- srs2
- tlh2

Complexes and other annotated entities (1):
- RecQ helicase-Topo III complex: enables, NAS PMID:15702347

Further genes annotated to more specific terms (3):
mcm4, mcm6, mcm7

GO term: 3'-5' DNA helicase activity
Unwinding a DNA helix in the direction 5' to 3', driven by ATP hydrolysis.
Identifier: GO:0043138
Synonyms: 3' to 5' DNA helicase activity; ATP-dependent 3' to 5' DNA helicase activity; ATP-dependent 3'-5' DNA helicase activity
Parent terms: is a DNA helicase activity
Child terms with annotated genes: single-stranded 3'-5' DNA helicase activity (4)
